# decamethonium

Organism: Homo sapiens
Source: DSigDB
Evidence: approved drug, PubChem bioassay activity

Targets (1):
- ARSA (arylsulfatase A): Potency 2.6855 uM
